Organism: Rattus norvegicus
Source: Rat Genome Database disease ontology annotations
Evidence codes: ISO sequence orthology

Genes annotated directly (1):
- Pex2 (peroxisomal biogenesis factor 2): ISO from OMIM; ISO from ClinVar PMID:10528859

Disease: peroxisome biogenesis disorder 5A
A Zellweger syndrome that has material basis in homozygous mutation in the PEX2 gene on chromosome 8q21.
Identifier: DOID:0080480
Synonyms: PBD5A; Peroxisome Biogenesis Disorder 5A (Zellweger)
Parent terms: is a peroxisomal biogenesis disorder; is a Zellweger syndrome
